GO term: checkpoint clamp complex
Species: Aspergillus nidulans FGSC A4
Database: Gene Ontology annotations
Description: Conserved heterotrimeric complex of PCNA-like proteins that is loaded onto DNA at sites of DNA damage.
Identifier: GO:0030896
Synonyms: CCC; Rad9-Hus1-Rad1 (9-1-1) clamp complex
Parent terms: is a nuclear protein-containing complex; part of condensed nuclear chromosome
Aspect: cellular component
Evidence codes: IBA biological aspect of ancestor; IEA electronic annotation

Genes annotated directly (2):
- ANIA_03620 (putative DNA repair protein Rad1): part of, IBA
- ANIA_06616 (protein nuvG): part of, IBA; IEA
